Organism: Mus musculus
Source: miEAA, GO Annotations indirect mature

microRNAs (2):
mmu-miR-1193-3p, mmu-miR-223-3p

microRNA set: negative regulation of adenylate cyclase-inhibiting adrenergic receptor signaling pathway involved in heart process (GO:0140194)
